# PMC3830939 F2

Organism: Homo sapiens
Source: Enrichr library PFOCR Pathways 2023
Set type: genes read from a pathway figure of a published paper
Resource: https://pfocr.wikipathways.org/

Genes (11):
AR, ATM, DNMT1, EED, EZH2, PHF1, PHF19, POLL, SGF29, SUZ12, UHRF1

Study: PMC3830939
